Gene list: SERTRALINE HYDROCHLORIDE
Species: Homo sapiens
Database: Harmonizome dataset DGIdb Drug Targets 2026
Link: https://dgidb.org/results?searchType=drug&searchTerms=SERTRALINE HYDROCHLORIDE
Set type: drug
Association: protein-drug associations by data aggregation and curation
Measurement: association by data aggregation

Genes (22):
- P3H3 (prolyl 3-hydroxylase 3)
- SRP19 (signal recognition particle 19)
- REEP5 (receptor accessory protein 5)
- FAIM2 (Fas apoptotic inhibitory molecule 2)
- SLITRK5 (SLIT and NTRK like family member 5)
- CFL1 (cofilin 1)
- CYP2C18 (cytochrome P450 family 2 subfamily C member 18)
- TH (tyrosine hydroxylase)
- HTR1A (5-hydroxytryptamine receptor 1A)
- JUN (Jun proto-oncogene, AP-1 transcription factor subunit)
- SLC6A4 (solute carrier family 6 member 4)
- CDK1 (cyclin dependent kinase 1)
- HTR1B (5-hydroxytryptamine receptor 1B)
- DRD3 (dopamine receptor D3)
- SLC6A3 (solute carrier family 6 member 3)
- KCNH2 (potassium voltage-gated channel subfamily H member 2)
- ATXN2 (ataxin 2)
- DRD1 (dopamine receptor D1)
- TP53 (tumor protein p53)
- IDH1 (isocitrate dehydrogenase (NADP(+)) 1)
- CYP3A4 (cytochrome P450 family 3 subfamily A member 4)
- AR (androgen receptor)
